# SKIN MELANOMA

Organism: Homo sapiens
Source: Enrichr library Jensen DISEASES Experimental 2025
Set type: genes associated with a disease
Resource: http://diseases.jensenlab.org/

Genes (231):
ACTRT3, ADAM15, ADAMTS12, ADGRV1, AGR3, AHR, AKAP12, AMACR, AMDHD1, ANKRD11, ANXA9, AP4B1, APOLD1, ARFRP1, ARHGEF12, ARNT, ASIP, ATM, ATP11A, ATP1B2, BACE2, BACH2, BAIAP2L2, BCL2L15, BMP1,
BNIPL, C11orf65, C1orf56, C1QTNF3, CACTIN, CASP10, CASP8, CCDC38, CCND1, CD68, CDC42SE1, CDCA7L, CDH1, CDH3, CDK10, CDKAL1, CDKN2A, CDKN2B, CERS2, CHMP1A, CKS1B, CLPTM1L, COL17A1, CPNE7, CTSK,
CTXND2, CYP1B1, DBNDD1, DCLRE1B, DCST1, DCST2, DDX47, DEF8, DENND6B, DMRTA1, DMTN, DNAH2, DOHH, DPEP1, DRC4, DSTYK, DTNB, EFNA3, EFNA4, EFNB3, EIF2S2, EIF4A1, FAM3B, FANCA, FGF17,
FLACC1, FLAD1, FMN1, FOXD3, FOXQ1, FTO, FXR2, FZR1, GABPB2, GIPC3, GMEB2, GPR37, GPRC5A, GPRC5D, GREM1, GRM5, HAL, HDAC10, HEBP1, HELZ2, HERC2, HIPK1, HLA-DOB, HLA-DQA2, HLA-DQB2,
HMG20B, HR, HSD17B2, KIAA0930, LENEP, LGI3, LIME1, LRIG2, LRRC31, LRRC34, LRRIQ4, LTA4H, LTO1, LURAP1L, LYSMD3, MAFF, MAGI3, MAPK11, MAPK12, MC1R, MCF2L, MED13L, MFSD12, MINDY1, MITF,
MKLN1, MLLT11, MPDU1, MPHOSPH6, MTAP, MX1, MX2, MYNN, NFIC, NOX4, NPAT, NPM2, NUAK2, NUDT18, NUP50, OAF, OCA2, OLFML3, OSMR, PARP1, PBXIP1, PDE6A, PICK1, PIP5K1C, PLA2G6,
PLXNB2, PMVK, POGLUT3, POMT1, POT1, POU2F3, PPARGC1B, PPP6R2, PRRT1B, PRUNE1, PSMB8, PSMB9, PTPN22, PYGO2, RAD51B, RALY, RAPGEF1, RAPGEF5, RBBP5, REEP4, RMDN2, RPGRIP1L, RPL13, RSBN1, RTEL1,
RXFP3, SAT2, SELENOO, SENP3, SETDB1, SFTPC, SH3PXD2A, SHBG, SHC1, SIRAL2, SLC16A8, SLC2A4RG, SLC45A2, SLC6A18, SLC6A19, SLC6A3, SLK, SMIM24, SNRPF, SOX15, SOX6, SPATA2L, SPATA33, SPG7, SPIRE2,
STMN3, STN1, TANGO6, TAP1, TAP2, TBXA2R, TCF25, TERT, TLCD5, TMCC2, TMEM184B, TMPRSS2, TNFRSF6B, TP53, TRABD, TRAK2, TRPA1, TUBB3, TUBGCP6, TYR, TYRP1, UCK1, UPK3A, VPS9D1, WRAP53,
XPO7, ZBTB46, ZBTB7B, ZFP36L1, ZGPAT, ZNF276
